CHEMBL209737
Homo sapiens, DSigDB

Evidence: PubChem bioassay activity

Targets (3):
- CCR6 (C-C motif chemokine receptor 6)
- OPRD1 (opioid receptor delta 1)
- OPRM1 (opioid receptor mu 1)
